GO0030136 clathrin coated vesicle
Homo sapiens, miEAA, miRWalk GO mature

microRNAs (50):
- hsa-let-7b-5p
- hsa-let-7e-5p
- hsa-let-7i-5p
- hsa-miR-1-3p
- hsa-miR-101-3p
- hsa-miR-106b-3p
- hsa-miR-106b-5p
- hsa-miR-10a-5p
- hsa-miR-124-3p
- hsa-miR-125b-5p
- hsa-miR-128-3p
- hsa-miR-145-5p
- hsa-miR-155-5p
- hsa-miR-16-5p
- hsa-miR-181d-5p
- hsa-miR-182-5p
- hsa-miR-186-5p
- hsa-miR-192-5p
- hsa-miR-193b-3p
- hsa-miR-196b-5p
- hsa-miR-19b-3p
- hsa-miR-21-5p
- hsa-miR-215-5p
- hsa-miR-22-3p
- hsa-miR-221-3p
- hsa-miR-222-3p
- hsa-miR-223-3p
- hsa-miR-24-3p
- hsa-miR-26a-5p
- hsa-miR-26b-5p
- hsa-miR-29a-3p
- hsa-miR-30a-5p
- hsa-miR-320a-3p
- hsa-miR-324-3p
- hsa-miR-335-5p
- hsa-miR-34a-5p
- hsa-miR-375-3p
- hsa-miR-378a-3p
- hsa-miR-4326
- hsa-miR-484
- hsa-miR-503-5p
- hsa-miR-615-3p
- hsa-miR-652-3p
- hsa-miR-7-5p
- hsa-miR-744-5p
- hsa-miR-92a-1-5p
- hsa-miR-92a-3p
- hsa-miR-93-5p
- hsa-miR-98-5p
- hsa-miR-99a-3p
